Organism: Rattus norvegicus
Source: Alliance of Genome Resources disease annotations
Evidence codes: IEA electronic annotation

Associated genes (1):
- Nup160 (nucleoporin 160): implicated via orthology, IEA based on NUP160 (Hsa), Nup160 (Dme)

Disease: nephrotic syndrome type 19
A familial nephrotic syndrome that has material basis in compound heterozygous mutation in the NUP160 gene on chromosome 11p11.
Identifier: DOID:0080394
Synonyms: NPHS19; NUP160-related condition
Parent terms: is a autosomal recessive disease; is a familial nephrotic syndrome
